Mup14
Mus musculus, miEAA, miRTarBase mature

microRNAs (6):
- mmu-miR-151-3p
- mmu-miR-1a-3p
- mmu-miR-206-3p
- mmu-miR-378b
- mmu-miR-463-3p
- mmu-miR-677-5p
